Organism: Drosophila melanogaster
Source: Gene Ontology annotations
Aspect: molecular function
Evidence codes: IBA biological aspect of ancestor; IEA electronic annotation; ISS sequence or structural similarity

Genes annotated directly (1):
- MFS16 (Major Facilitator Superfamily Transporter 16): enables, IEA; ISS; IBA

GO term: glucose 6-phosphate:phosphate antiporter activity
Enables the transfer of a solute or solutes from one side of a membrane to the other according to the reaction: glucose 6-phosphate(out) + phosphate(in) = glucose 6-phosphate(in) + phosphate(out).
Identifier: GO:0061513
Synonyms: glucose 6-phosphate:inorganic phosphate antiporter activity
Parent terms: is a glucose-6-phosphate transmembrane transporter activity; is a hexose-phosphate:phosphate antiporter activity
